# RFC1

Organism: Homo sapiens
Source: Harmonizome dataset Pathway Commons Protein-Protein Interactions
Set type: interacting protein
Association: protein-protein associations from low-throughput or high-throughput protein-protein interaction data
Measurement: association by data aggregation

replication factor C (activator 1) 1, 145kDa. This gene encodes the large subunit of replication factor C, a five subunit DNA polymerase accessory protein, which is a DNA-dependent ATPase required for eukaryotic DNA replication and repair. The large subunit acts as an activator of DNA polymerases, binds to the 3' end of primers, and promotes coordinated synthesis of both strands. It may also have a role in telomere stability. Alternatively spliced transcript variants encoding different isoforms have been noted for this gene. [provided by RefSeq, Mar 2011] (NCBI Entrez Gene Database, 5981)

Genes (1168):
CEBPZ, RPL23, E2F3, EML4, SPI1, LSM6, WDR18, LACTB, CHTF18, RSL1D1, RCC2, SF3B2, C1QBP, ESF1, RELA, DR1, CMAS, EPB41, MRM1, GARS1, ATG7, EXOSC2, KRT82, IGF2BP3, NOP9,
SNRPE, KYAT3, NAP1L1, KRT10, RRP12, EXOSC3, POLG, RPL8, POM121, RBM4B, HNF4A, LUC7L, MYH7B, HNRNPAB, TGM3, NELFE, DHX36, MTREX, PPP1CC, FAU, MGME1, CARM1, IMPA1, RPS9, SURF6,
SRSF3, CHTOP, EEF1G, BCLAF1, TFPI, NEK9, THYN1, KHDRBS1, DDB2, POLR3E, G3BP2, RPS29, KRT71, FIP1L1, CCDC86, RANBP6, ACADS, GABARAPL2, IRGQ, DBN1, PRDX4, POLR3B, CGGBP1, TRRAP, RPP38,
RBM14, CFAP410, PGAM5, KRT9, PDIA6, TSR1, SF3B1, PRDX3, NAP1L4, NEFH, SRSF4, TUBA4A, RPS8, HSPA7, CAPZB, EIF2A, RPL27, EXOSC7, CPT1A, TRIM23, TNXB, HP1BP3, DUT, RPA1, KCNAB1,
CRCP, DDX3Y, LYZ, BCL2L2-PABPN1, CEBPA, THOC6, AP2B1, HNRNPA2B1, TMEM160, EHHADH, PDIA3, PAICS, RBM39, LAD1, HELLS, AAMP, SRSF5, GTF3C5, PFN2, TRIM45, RPS11, DDX39B, INTS6, TARDBP, RAB13,
RPL28, VSIG8, NUP93, LAMB1, DIS3L2, TECR, KRT33B, USP10, SUPT5H, MCM3, YWHAE, NOC3L, ZSWIM9, PKM, EXOSC1, SMU1, U2AF1, BAZ1A, PATZ1, THRAP3, XPA, HMGB2, PRKDC, MTPN, RPL21,
HDAC2, MRPS22, FLG2, CTNNA1, HYOU1, BUD31, AGL, BRMS1, RPL36, TRA2B, GRB7, MGMT, UHRF1, LGALS3BP, GABARAP, DDX18, LRCH4, PHB1, HSPA5, EXOSC10, HNRNPF, KDM1A, TFG, RBM27, PKP1,
CCAR1, CAMSAP3, DSG4, LRPPRC, NAT10, MARS1, SRSF1, RHOT1, HSD17B4, RPL3, CDC5L, DDX50, TRIM25, RPL34, TCF7L2, STBD1, PTBP3, IPO5, RALY, NOP16, EXOSC9, SLC25A6, YBX3, NBR1, RPS7,
WDR6, YTHDF1, CUL3, RBM22, DDB1, SUN2, NRIP1, EIF3C, NARS2, HNRNPD, CASP3, RPS27L, DDX41, MRPS23, PDF, PBXIP1, SNRPD3, CCT6A, HMGA2, RPL12, PGD, IMP3, TSN, PECR, RPL29,
STAU1, DSP, CTPS1, HSP90AB1, PRIM2, BRIX1, C18orf32, FGFBP1, TCEAL1, HNRNPM, HSPA4L, H3C2, EIF3A, SDHA, ILF3, CNTRL, PRP4K, NOC2L, GNL3, GRWD1, POLRMT, COIL, H1-2, PPP1CA, RAB11FIP5,
ASPH, HLTF, PABPN1, ZC3H11A, BRD4, SNRPD1, KRT6B, MRPS18B, MYO1B, XRCC5, PCMT1, RPL4, MED1, CGN, RPS14, PWP1, LIN28B, INTS15, IMPDH2, HNRNPDL, ACTBL2, TNRC6B, IMMT, PLRG1, SRSF2,
MAP1B, TMC1, POLR1E, NDUFS1, AHCTF1, H1-5, AUH, NSRP1, RPS27, PRPH, EIF4G1, H1-0, RPS26, HSPA9, RPL7A, S100A9, ATP5F1B, ATP6V1G2, IK, SATB1, LARS1, SUPT4H1, RPL27A, MYH14, CSNK1A1,
DDX54, SEC24C, RPS5, RPA3, RIMS2, DDX47, NME2, FUS, EMG1, MLLT1, PABPC1, EIF4B, NCAPG, PTCD1, SRSF7, MSH6, RBM10, PURA, CPSF7, MATR3, LIMA1, NONO, CSDE1, TSLIG3B, RBM34,
HNRNPCL1, PACS1, MRTO4, PLK1, RPSA, SAP25, KEAP1, GTPBP2, GPAM, MYL6, HACD3, RFC2, ADD1, MLH1, LDHB, CMYA5, CDSN, NELFB, EIF2S2, SMPD4, EIF2S1, KRT16, EIF3G, CKAP4, LRRC59,
NOTCH3, STRBP, GTF3C4, SMARCA5, RPS2, RRP1B, RACK1, MTHFD1L, CCT2, RCBTB1, SYNE1, TRAP1, CKB, HNRNPA1, PEBP1, TIA1, CPSF2, STIP1, GTF2B, SNRPF, UBR3, CCDC59, EIF3I, IGF2BP2, SHOC2,
RPL13, ACAT1, VPS41, EMD, PELP1, ATIC, APTX, RPS19, NCBP1, BANF1, ZFR, NBN, PYGL, GUF1, ALB, DHCR7, WRN, H1-3, CALR, TRMT61A, TTBK2, PTPN23, H2BC12, PPRC1, DOCK8,
TOX4, EIF2AK2, VMAC, RPLP2, RPS23, NKRF, PSIP1, ANK2, FASTKD2, GTF2E2, H2BC13, DDX55, POU2F1, QARS, DSG1, SRSF6, MYH4, SQSTM1, KPNA2, MOV10, NAA38, HNRNPC, KRT2, MYOC, MAZ,
GPD2, PRDX6, ZRANB2, ELF1, RPS4X, UBAP2L, KRT80, FMR1, LSM2, RPP30, HSP90AA1, RBM12, IGF2BP1, RPL31, AKAP8, CKAP5, ENOX2, CTSG, FARP1, PHGDH, DIMT1, CTSA, PES1, SOX15, SHMT2,
PLOD1, PWP2, TIAL1, DAP3, SRP9, KHSRP, HKDC1, MED17, UBA52, EIF3B, GAR1, DIS3, TUT4, RXRB, EPB41L5, PUS7L, MTDH, UNC80, RO60, NUP210, DOK6, CCDC9, AAK1, ANKFY1, RPL17,
DAZAP1, HNRNPH3, PPP2R1A, EIF3D, FARSB, MYO1D, PCBP2, KRT1, ZNF638, TTN, RPL15, MARCKS, MIF, KRT31, DHX8, TBL2, HSPA8, GTF3C3, MSI2, ZFP91, MTHFD1, RECQL, ZNF300, EIF3L, EXOSC6,
KRT14, FEN1, ALKBH5, RBM28, A1CF, RTCA, SLC25A10, RPL7, HSPA1L, POP4, PPIA, TRMT6, EXOSC8, RPL26, RPS6, SIN3B, CSE1L, GM2A, ESR1, TRIM21, RHOT2, KRT77, HEXIM2, SPTBN2, KRT35,
MCM5, TSLIG2, RPS13, RPL14, SDAD1, CDKN2A, TBC1D2B, RPL10L, PDXK, CHLSN, NEBL, AZU1, KIF2A, H1-4, STK31, STT3A, RB1, LSM14B, SPATS2L, EIF4H, RAD50, SLIRP, PSPC1, PUF60, RPL10A,
ZSCAN1, EEF2, WDR36, H1-10, SLC25A3, RBMXL2, RPS4Y1, EIF2S3, ATF2, CELF2, CLTC, NPLOC4, C19orf53, ACTB, TRIM28, TUBB1, EWSR1, GCC2, PML, NUMA1, ASCC3, HNRNPL, RPS16, HNRNPUL1, RNMT,
MRE11, HMGA1, HEXIM1, MKI67, NACA, POP1, RPL11, CPSF3, THUMPD1, CTNND1, RBM3, ATG3, KRT5, IARS1, ANXA2, LIN7A, GPATCH4, MPO, SNRPD2, RAMAC, MDH2, POLR2H, RBBP4, TUBA1C, E2F1,
SIRT7, HMGB1, PRPF6, EEF1A2, C8orf33, FUBP1, ATM, PCBP1, RPL19, XRCC6, POLR3A, HNF1A, RBM26, RBM4, STRAP, SERBP1, AGO2, SMARCAL1, TCP1, PAIP2, RPL18A, PCNA, RPL38, TRA2A, SRSF11,
RBM19, SFMBT1, DECR2, CAPRIN1, KIT, RPS3A, CLASP1, HSPH1, MED4, INTS3, DARS1, HDGF, PTCD3, PPP3CB, NARS1, PIP4K2A, RPS3, SLC16A3, RPL24, SNRNP200, MARK2, CCND1, YWHAQ, AGO1, SREK1,
NOC4L, CAMK2G, SPRTN, SMARCA1, EIF3H, SSBP3, GEMIN5, EPB41L2, YBX1, RARS1, NOB1, SNRNP27, WBP2, GPC6, SHROOM3, FYTTD1, IFI16, NUP88, EXOSC5, SOX9, SNRPA1, NEDD4, PMM1, CCT7, GSN,
RPS20, EIF4A1, KPNB1, U2AF2, POLG2, NMT1, PMS1, G3BP1, L3MBTL3, NUDT16, MYO6, CIRBP, HNRNPR, ZC3HAV1, POLB, RPS28, MSH3, ABT1, CCDC88C, HSPB1, SMARCA4, KRT3, CANX, RPS10, GTF2E1,
MICU1, MYH7, TUBB4B, DDX5, RPL23A, RAE1, RBM42, GUCY2F, DPF2, MPP2, ZNF787, RPL18, SEH1L, RPL32, PFN1, IFIT1, TAF15, MYLK2, PGAP1, CENPV, RPL13A, AARD, RPL26L1, PDCD6, HNRNPH2,
SPTBN1, LAMP2, SUB1, H2BC12L, SGPL1, TTC21B, NFKB1, PURB, LAS1L, LONP1, RPUSD3, CNP, SERPINH1, TXN, YAE1, WDR77, WDR62, EIF5B, RBM15, HSPD1, ALDH3A2, POLD2, TJP2, PLOD3, ASF1A,
POLDIP3, NUSAP1, EFTUD2, SAP30, YTHDF3, SNRPC, HDLBP, TRMT112, SNRNP70, TMEM33, ASCC2, BMS1, HNRNPUL2, KRT6C, ZC2HC1A, ITGB1, KAT2A, SMURF2, AGPAT5, SIN3A, CPSF6, JUP, NFATC2IP, NUP98, LARP4B,
TARS2, OGT, KRT85, MARCKSL1, SNRPG, DKC1, ACSM2B, RPS25, SNRPB, NIPSNAP2, ARG1, NUCLEOLIN, LMNA, EIF3E, DHX9, SRRM2, DBR1, PUS1, GLUD1, FTO, MORF4L2, EEF1A1, DDX24, RPLP1, PIP,
EEF1E1, SRP14, TSLIG3A, CTNNB1, ABCF1, SENP3, POLR3H, DHX33, RAD17, FXR2, CAD, ELAVL1, PRPF19, SCAF11, DHX38, DRAP1, CSTF3, HADHA, SMN2, DHX15, NOLC1, DRG1, SNRPA, SLC27A4, RBSN,
PCLO, PARP2, SRSF10, RPS15A, RPL30, CWC15, DPY30, HNRNPA3, METTL1, REPIN1, RNASEH1, SCD, GFAP, SRRT, FN1, XPO1, ARHGEF2, EEF1B2, DNAJA2, CTCF, RPS4Y2, DDX6, RFC5, POLR3F, LSM3,
PATL1, FUBP3, TMPO, GTF3C2, NOTCH1, TJP1, HSP90B1, SF3B3, ZC3H15, PRPF8, MNDA, H3-3A, POLA1, AIMP1, HNRNPA0, MRPS2, RPA2, UBN1, SF3B4, FBL, MRPS12, SEC23B, POLD3, MAP1S, DNAJC10,
PARP1, TUBB, NFAT5, HSPA4, BUD23, INTS14, DDX1, TFRC, PTBP1, RPL5, MYC, ZC3H18, RPS17, DUS3L, ATG16L1, SUMO2, XRN2, PHB2, SF3A1, MPG, LIG3, GPI, GRSF1, POLR1D, ENO2,
DLST, HNRNPH1, CDH1, ACTA2, NPM1, EPRS1, HSPE1, TUFM, MCCC2, RPLP0, MAP4, CALD1, HNRNPLL, MPHOSPH10, PRPF38B, SLC25A5, COBLL1, DHX16, H2AC4, SERPINB3, SYNCRIP, API5, PSMD12, SSBP1, DDX42,
TSR2, SP1, SEC61A1, SSR1, ALYREF, NUDT1, KRT75, ENO1, RASAL3, UBA5, HSD17B10, PABPC4, MACF1, PEG10, INTS10, RPL36A, HARS1, SF3B5, VIM, ARID3B, RPL22, TRMT61B, LSM1, TFAM, SAP130,
RPL10, SND1, INTS13, CPSF1, EPS15L1, H4C6, KRT6A, LSM7, PRKCI, POLR3D, MYBBP1A, GPKOW, NOP56, PRDX1, CNBP, ARID3A, RBMS1, CSTA, YTHDF2, SMARCB1, POLD1, ATG4B, HADHB, MAP4K4, MYH13,
BAIAP2L1, MIDEAS, PRPF31, LRRC15, SFPQ, FXR1, TIMM13, TOP1, TFB2M, PUS7, METTL17, ZBED4, NOA1, MOGS, TRMT2A, NSUN2, TCERG1, PEG3, ADGRF5, AFG3L2, AP2M1, POLR3C, KARS1, PNN, ALPI,
HARS2, SF3A3, SMARCC2, EIF3F, CSTF1, SUPT16H, RFC3, KLF16, LANCL1, LRRC47, ESR2, INTS5, DOK7, SLC25A4, GSTP1, DDX3X, POP5, LBR, KIFC1, WDR5, DNAJC9, DDX21, SMARCC1, RRP1, BRCA1,
HSPA6, KRT24, APOBEC3C, LARP1, EXOSC4, ATP5F1A, TP53, HNRNPU, GTF2I, SPOUT1, DOK1, ZC3H4, AIMP2, BYSL, HNRNPK, SART1, NCOA3, SEC23A, RPL35A, NOM1, RFC4, LSM14A, ERH, KCNAB2, PRDX2,
WNK4, DECR1, XRCC1, RPS15, ACLY, SRPK1, ZNF148, KRT76, MRPS9, P4HB, SNRPB2, LYAR, FOXK1, NIPSNAP1, RTCB, SSR4, DNAJA1, CCT3, RPL37, SRSF9, RPS18, HMGB3, THAP11, AHSA1, USP39,
PPP1R10, PNO1, CDK4, LPCAT1, RPN1, PRMT1, ATP2A2, SMC3, CDK1, LDHA, EIF3K, DHX30, CLTCL1, FOXK2, KRT78, LUC7L2, IFIT3, DDX17, AZGP1, SET, RBBP7, PKP3, H2BC1, DGAT2L7P, RPS24,
EIF3M, RNASE3, DTYMK, RBMX, ASF1B, LUC7L3, H2BC21, MSH2, RPTN, NUP205, EBNA1BP2, ERI1, DNAH1, TCEANC2, SPTAN1, POLR2C, SEMG2, FHOD1, AP2A1, CSTF2, USP7, FTSJ3, GAPDH, PRRC2A, UBC,
TGM1, ZNF512B, ALKBH2, GTPBP1, SSB, SLC2A1, RPS12, KANK2, RPL36AL, ILF2, TTLL12, YWHAZ, RPL6, CSNK2B, RCN2, HDAC1, HSP90AA2P, RPL35, CMSS1, SSRP1, NXF1, ATAD3A, CHCHD1, TMEM214, ATP1A1,
MRPS15, HSPA1B, SMC1A, GTPBP4, NUDT21, NOP2, MYO1C, KRT13, PNKP, POLR1C, RANBP2, ADD3, BLM, H1-1, POLR2E, RUVBL1, RTRAF, DYNC1LI1

Link: http://www.ncbi.nlm.nih.gov/gene/5981
